PCNA complex
Candida albicans SC5314, Gene Ontology annotations

A protein complex composed of three identical PCNA monomers, each comprising two similar domains, which are joined in a head-to-tail arrangement to form a homotrimer. Forms a ring-like structure in solution, with a central hole sufficiently large to accommodate the double helix of DNA. Originally characterized as a DNA sliding clamp for replicative DNA polymerases and as an essential component of the replisome, and has also been shown to be involved in other processes including Okazaki fragment processing, DNA repair, translesion DNA synthesis, DNA methylation, chromatin remodeling and cell cycle regulation.

Identifier: GO:0043626
Synonyms: PCNA homotrimer; proliferating cell nuclear antigen complex
Parent terms: is a DNA polymerase processivity factor complex; is a nuclear protein-containing complex
Aspect: cellular component
Evidence codes: IBA biological aspect of ancestor

Genes annotated directly (1):
- POL30 (proliferating cell nuclear antigen): part of, IBA
